# Peritonitis

Organism: Homo sapiens
Source: Harmonizome dataset CTD Gene-Disease Associations
Set type: disease
Association: gene-disease associations by manual literature curation
Measurement: association by literature curation

A gastrointestinal system disease that involves inflammation of the peritoneum resulting from perforation of the gastrointestinal tract, which produces immediate chemical inflammation followed shortly by infection from intestinal organisms. Peritonitis can also result from appendicitis, diverticulitis, strangulating intestinal obstruction, pancreatitis, pelvic inflammatory disease, mesenteric ischemia, intraperitoneal blood, barium, or peritoneo-systemic shunts, drains, and dialysis catheters in the peritoneal cavity. The symptoms include abdominal pain and tenderness, fever, fluid in the abdomen, nausea, vomiting and low urine output. (Human Disease Ontology, DOID_8283)

Genes (171):
GSK3B IFNG C5 IL1B TNF IL10 MPO BAX CCL2 IL6 ICAM1 CASP3 BCL2 CAT TIMP1 NOS2 MAPK8 CXCL8 VCAM1 RELA VEGFA JUN EGR1 FAS IL1A
PTGS2 NOS1 PGD TNFRSF1A CASP9 CASP8 CDKN1A NOS3 MAPK3 CXCL1 IL4 MAPK1 NR3C1 CCNG1 NFKB1 COL3A1 NPY SOD2 PPP1R1B PARP1 PER2 GUSB CTSB CCL3 TP53
HMOX1 CD44 FN1 MAPK14 SPON1 HMGB2 DDIT3 B2M FOS IGFBP3 TGFB1 TAGLN CXCL2 GNAI2 S100A9 SELP SULT1A1 CASP2 ABCC3 TLR4 CALR STAT1 CLU MCL1 CCNB1
THBS1 CYBB SOD1 GSTM1 PER1 HSPA1A CXCL10 LHB GPX3 PYCARD TUBB STAT3 BAK1 PPP1R2 IL2 PRL MMP13 F3 LCN2 MMP9 BTG2 ATF4 THBD IL12B CD14
MARCKS IGF1R CX3CL1 MMP3 NPPC CTSD NFKBIA HSP90AA1 ALDH2 CASP1 CCL5 HSF1 GHR OPRK1 CD4 ABCC4 GSTA4 SPP1 ITPR1 ARG2 ACADM INHBA NGF AQP1 SLC22A8
HMGCS2 CCN2 DYNLL1 FDFT1 PLAT BCL2L1 H2AX PDK4 CCL7 CCKBR ABCC2 VIM CALB1 XIAP ABCB1 ADIPOQ AKT1 PENK APP PRKCB PCNA MDM2 ANXA2 PPP2CA BBC3
TH FASN RAC1 TNFSF10 HSPB1 SRR EIF5A BCL2L11 PF4 GH1 RRM2 SRXN1 ALB ANXA1 EGR3 ARPP21 EDNRB SLC2A4 IL1RN GSTA2 SYP

Link: http://ctdbase.org/detail.go?type=disease&acc=MESH:D010538
